Phenotype: Nephrocalcinosis
Organism: Homo sapiens
Source: Human Phenotype Ontology gene annotations
Nephrocalcinosis is the deposition of calcium salts in renal parenchyma.
Identifier: HP:0000121
Synonyms: Too much calcium deposited in kidneys
Parent terms: is a Abnormal renal morphology
Child terms with annotated genes: Medullary nephrocalcinosis (15); Cortical nephrocalcinosis (2)

Genes with this phenotype in their diseases (98):
- ABCC6 (ATP binding cassette subfamily C member 6): Generalized arterial calcification of infancy (ORPHA:51608, frequent); arterial calcification, generalized, of infancy, 2 (OMIM:614473, occasional); Pseudoxanthoma elasticum (ORPHA:758, occasional)
- AGXT (alanine--glyoxylate aminotransferase): primary hyperoxaluria type 1 (OMIM:259900, 1/1); Primary hyperoxaluria type 1 (ORPHA:93598, very frequent)
- AIRE (autoimmune regulator): autoimmune polyendocrine syndrome type 1 (OMIM:240300, 1/15)
- ALPL (alkaline phosphatase, biomineralization associated): infantile hypophosphatasia (OMIM:241500)
- AMMECR1 (AMMECR nuclear protein 1): midface hypoplasia, hearing impairment, elliptocytosis, and nephrocalcinosis (OMIM:300990, 2/2)
- ATP1A1 (ATPase Na+/K+ transporting subunit alpha 1): Primary hypomagnesemia-refractory seizures-intellectual disability syndrome (ORPHA:564178, frequent)
- ATP6V0A4 (ATPase H+ transporting V0 subunit a4): renal tubular acidosis, distal, 3, with or without sensorineural hearing loss (OMIM:602722, 19/21)
- ATP6V1B2 (ATPase H+ transporting V1 subunit B2): DOORS syndrome (ORPHA:79500, occasional)
- ATP6V1E1 (ATPase H+ transporting V1 subunit E1): autosomal recessive cutis laxa type 2C (OMIM:617402, 1/2)
- BAZ1B (bromodomain adjacent to zinc finger domain 1B): Williams syndrome (ORPHA:904, occasional)
- BSND (barttin CLCNK type accessory subunit beta): Bartter syndrome type 4 (ORPHA:89938, occasional)
- BTNL2 (butyrophilin like 2): Sarcoidosis (ORPHA:797, occasional)
- BUD23 (BUD23 rRNA methyltransferase and ribosome maturation factor): Williams syndrome (ORPHA:904, occasional)
- CASR (calcium sensing receptor): Autosomal dominant hypocalcemia (ORPHA:428, frequent); autosomal dominant hypocalcemia 1 (OMIM:601198, 12/27)
- CDC73 (cell division cycle 73): Parathyroid carcinoma (ORPHA:143, frequent); Hyperparathyroidism-jaw tumor syndrome (ORPHA:99880, frequent); Familial isolated hyperparathyroidism (ORPHA:99879, very frequent)
- CDKN1C (cyclin dependent kinase inhibitor 1C): Beckwith-Wiedemann syndrome (OMIM:130650)
- CLCN5 (Cl-/H+ antiporter 5): low molecular weight proteinuria with hypercalciuric nephrocalcinosis (OMIM:308990, 6/6); Dent disease type 1 (OMIM:300009, 9/28); X-linked recessive hypophosphatemic rickets (OMIM:300554); 1 more
- CLCNKA (chloride voltage-gated channel Ka): Bartter syndrome type 4 (ORPHA:89938, occasional)
- CLCNKB (chloride voltage-gated channel Kb): Bartter syndrome type 4 (ORPHA:89938, occasional)
- CLDN16 (claudin 16): renal hypomagnesemia 3 (OMIM:248250, 59/59)
- CLDN19 (claudin 19): renal hypomagnesemia 5 with ocular involvement (OMIM:248190, 12/12)
- CLIP2 (CAP-Gly domain containing linker protein 2): Williams syndrome (ORPHA:904, occasional)
- CLPB (ClpB family mitochondrial disaggregase): 3-methylglutaconic aciduria-neonatal cataract-neurologic involvement-congenital neutropenia syndrome (ORPHA:445038, very frequent)
- COL4A3 (collagen type IV alpha 3 chain): autosomal dominant Alport syndrome (OMIM:104200)
- CYP24A1 (cytochrome P450 family 24 subfamily A member 1): hypercalcemia, infantile, 1 (OMIM:143880)
- DNAJC21 (DnaJ heat shock protein family (Hsp40) member C21): Shwachman-Diamond syndrome 1 (OMIM:260400)
- DNAJC30 (DnaJ heat shock protein family (Hsp40) member C30): Williams syndrome (ORPHA:904, occasional)
- DYNC2I2 (dynein 2 intermediate chain 2): short-rib thoracic dysplasia 11 with or without polydactyly (OMIM:615633, occasional)
- EIF4H (eukaryotic translation initiation factor 4H): Williams syndrome (ORPHA:904, occasional)
- ELN (elastin): Williams syndrome (ORPHA:904, occasional); Williams-Beuren syndrome (OMIM:194050, 10%)
- ENPP1 (ectonucleotide pyrophosphatase/phosphodiesterase 1): Generalized arterial calcification of infancy (ORPHA:51608, frequent); Pseudoxanthoma elasticum (ORPHA:758, occasional)
- FAH (fumarylacetoacetate hydrolase): tyrosinemia type I (OMIM:276700)
- FAM20A (FAM20A golgi associated secretory pathway pseudokinase): amelogenesis imperfecta type 1G (OMIM:204690); Enamel-renal syndrome (ORPHA:1031, very frequent)
- FKBP6 (FKBP prolyl isomerase family member 6 (inactive)): Williams syndrome (ORPHA:904, occasional)
- FUT8 (fucosyltransferase 8): congenital disorder of glycosylation with defective fucosylation 1 (OMIM:618005, 1/3)
- GALNT3 (polypeptide N-acetylgalactosaminyltransferase 3): tumoral calcinosis, hyperphosphatemic, familial, 1 (OMIM:211900)
- GATA3 (GATA binding protein 3): hypoparathyroidism-deafness-renal disease syndrome (OMIM:146255)
- GCM2 (GCM transcription factor 2): Familial isolated hyperparathyroidism (ORPHA:99879, very frequent)
- GEMIN4 (gem nuclear organelle associated protein 4): neurodevelopmental disorder with microcephaly, cataracts, and renal abnormalities (OMIM:617913, 1/3)
- GeneID:105259599: Beckwith-Wiedemann syndrome (OMIM:130650)
- GNA11 (G protein subunit alpha 11): Autosomal dominant hypocalcemia (ORPHA:428, frequent)
- GRHPR (glyoxylate and hydroxypyruvate reductase): primary hyperoxaluria type 2 (OMIM:260000); Primary hyperoxaluria type 2 (ORPHA:93599, very frequent)
- GTF2I (general transcription factor IIi): Williams syndrome (ORPHA:904, occasional)
- GTF2IRD1 (GTF2I repeat domain containing 1): Williams syndrome (ORPHA:904, occasional)
- GTF2IRD2 (GTF2I repeat domain containing 2): Williams syndrome (ORPHA:904, occasional)
- HLA-DRB1 (major histocompatibility complex, class II, DR beta 1): Sarcoidosis (ORPHA:797, occasional)
- HNF4A (hepatocyte nuclear factor 4 alpha): Fanconi renotubular syndrome 4 with maturity-onset diabetes of the young (OMIM:616026)
- HOGA1 (4-hydroxy-2-oxoglutarate aldolase 1): Primary hyperoxaluria type 3 (ORPHA:93600, very frequent)
- HPRT1 (hypoxanthine phosphoribosyltransferase 1): Lesch-Nyhan syndrome (OMIM:300322, 13/17)
- HSD11B2 (hydroxysteroid 11-beta dehydrogenase 2): Apparent mineralocorticoid excess (ORPHA:320, frequent)
- IGF2 (insulin like growth factor 2): Beckwith-Wiedemann syndrome (OMIM:130650)
- INSR (insulin receptor): Donohue syndrome (ORPHA:508, occasional); Rabson-Mendenhall syndrome (ORPHA:769, occasional)
- KCNJ1 (potassium inwardly rectifying channel subfamily J member 1): Bartter disease type 2 (OMIM:241200, 7/8)
- KCNQ1 (potassium voltage-gated channel subfamily Q member 1): Beckwith-Wiedemann syndrome (OMIM:130650)
- KCNQ1OT1 (KCNQ1 opposite strand/antisense transcript 1): Beckwith-Wiedemann syndrome (OMIM:130650)
- LIMK1 (LIM domain kinase 1): Williams syndrome (ORPHA:904, occasional)
- MEFV (MEFV innate immunity regulator, pyrin): Familial Mediterranean fever (ORPHA:342, occasional)
- MEN1 (menin 1): Familial isolated hyperparathyroidism (ORPHA:99879, very frequent)
- METTL27 (methyltransferase like 27): Williams syndrome (ORPHA:904, occasional)
- MLXIPL (MLX interacting protein like): Williams-Beuren syndrome (OMIM:194050, 10%)
- MPV17 (mitochondrial inner membrane protein MPV17): mitochondrial DNA depletion syndrome 6 (hepatocerebral type) (OMIM:256810, 1/4)
- MYO5B (myosin VB): Microvillus inclusion disease (ORPHA:2290, frequent)
- NCF1 (neutrophil cytosolic factor 1): Williams syndrome (ORPHA:904, occasional)
- OCRL (OCRL inositol polyphosphate-5-phosphatase): Oculocerebrorenal syndrome of Lowe (ORPHA:534, occasional); Dent disease type 2 (OMIM:300555, 1/5)
- OXGR1 (oxoglutarate receptor 1): nephrolithiasis, calcium oxalate, 2, with or without nephrocalcinosis (OMIM:620374, 6/11)
- PEX3 (peroxisomal biogenesis factor 3): peroxisome biogenesis disorder 10B (OMIM:617370, 1/1)
- PHEX (phosphate regulating endopeptidase X-linked): X-linked hypophosphatemia (ORPHA:89936, frequent)
- PIGT (phosphatidylinositol glycan anchor biosynthesis class T): multiple congenital anomalies-hypotonia-seizures syndrome 3 (OMIM:615398); Intellectual disability-seizures-hypophosphatasia-ophthalmic-skeletal anomalies syndrome (ORPHA:369837, frequent)
- PIK3C2A (phosphatidylinositol-4-phosphate 3-kinase catalytic subunit type 2 alpha): Oculoskeletodental syndrome (ORPHA:557003, frequent)
- PTH (parathyroid hormone): hypoparathyroidism, familial isolated 1 (OMIM:146200, 1/2)
- PTH1R (parathyroid hormone 1 receptor): Metaphyseal chondrodysplasia, Jansen type (ORPHA:33067, occasional); metaphyseal chondrodysplasia, Jansen type (OMIM:156400)
- RFC2 (replication factor C subunit 2): Williams syndrome (ORPHA:904, occasional)
- ROR2 (ROR family WNT receptor 2): autosomal recessive Robinow syndrome (OMIM:268310, 1/2)
- RRAGD (Ras related GTP binding D): hypomagnesemia 7, renal, with or without dilated cardiomyopathy (OMIM:620152, 6/9); Kidney tubulopathy-dilated cardiomyopathy syndrome (ORPHA:73224, frequent)
- SBDS (SBDS ribosome maturation factor): Shwachman-Diamond syndrome 1 (OMIM:260400)
- SLC12A1 (solute carrier family 12 member 1): Bartter disease type 1 (OMIM:601678, 4/5)
- SLC1A2 (solute carrier family 1 member 2): developmental and epileptic encephalopathy, 41 (OMIM:617105, 1/3)
- SLC2A2 (solute carrier family 2 member 2): Fanconi-Bickel syndrome (ORPHA:2088, occasional)
- SLC34A1 (solute carrier family 34 member 1): hypercalcemia, infantile, 2 (OMIM:616963, 15/15)
- SLC37A4 (solute carrier family 37 member 4): Glycogen storage disease due to glucose-6-phosphatase deficiency type Ib (ORPHA:79259, occasional)
- SLC4A1 (solute carrier family 4 member 1 (Diego blood group)): autosomal dominant distal renal tubular acidosis (OMIM:179800, 13/18); renal tubular acidosis, distal, 4, with hemolytic anemia (OMIM:611590)
- SLC7A7 (solute carrier family 7 member 7): Lysinuric protein intolerance (ORPHA:470, frequent)
- SPOUT1 (SPOUT domain containing methyltransferase 1): neurodevelopmental disorder with poor growth, seizures, and brain abnormalities (OMIM:621154, 1/1)
- SRCAP (Snf2 related CREBBP activator protein): Floating-Harbor syndrome (OMIM:136140, 1/13); Floating-Harbor syndrome (ORPHA:2044, occasional)
- SRP54 (signal recognition particle 54): Shwachman-Diamond syndrome 1 (OMIM:260400)
- STRADA (STE20 related adaptor alpha): Polyhydramnios-megalencephaly-symptomatic epilepsy syndrome (ORPHA:500533, occasional); polyhydramnios, megalencephaly, and symptomatic epilepsy (OMIM:611087, 2/16)
- STX1A (syntaxin 1A): Williams syndrome (ORPHA:904, occasional)
- STX3 (syntaxin 3): Microvillus inclusion disease (ORPHA:2290, frequent)
- TBC1D24 (TBC1 domain family member 24): DOORS syndrome (ORPHA:79500, occasional)
- TBL2 (transducin beta like 2): Williams syndrome (ORPHA:904, occasional)
- TMEM270 (transmembrane protein 270): Williams syndrome (ORPHA:904, occasional)
- TRA2B (transformer 2 beta homolog): Ramond-Elliott neurodevelopmental syndrome (OMIM:621421, 1/1)
- TRNT1 (tRNA nucleotidyl transferase 1): congenital sideroblastic anemia-B-cell immunodeficiency-periodic fever-developmental delay syndrome (OMIM:616084, 3/7)
- VIPAS39 (VPS33B interacting protein, apical-basolateral polarity regulator, spe-39 homolog): Arthrogryposis-renal dysfunction-cholestasis syndrome (ORPHA:2697, occasional); arthrogryposis, renal dysfunction, and cholestasis 2 (OMIM:613404)
- VPS33B (VPS33B late endosome and lysosome associated): Arthrogryposis-renal dysfunction-cholestasis syndrome (ORPHA:2697, occasional); arthrogryposis, renal dysfunction, and cholestasis 1 (OMIM:208085, 6/14)
- VPS37D (VPS37D subunit of ESCRT-I): Williams syndrome (ORPHA:904, occasional)
- ZFX (zinc finger protein X-linked): intellectual developmental disorder, X-linked, syndromic 37 (OMIM:301118, 2/17)
- ZNF687 (zinc finger protein 687): Paget disease of bone 6 (OMIM:616833, occasional)

Genes in whose patients this phenotype was looked for and not seen (2):
- ATP1A1 : hypomagnesemia, seizures, and impaired intellectual development 2 (OMIM:618314, 0/3)
- CLCNKB : Bartter disease type 3 (OMIM:607364, 0/17)

Further genes annotated to more specific terms (10):
ADAT3, ATP6V1B1, CRELD1, CTNS, FGF23, IFT56, MAGED2, POLRMT, SLC34A3, TOR1A
